Tamoxifen
Rattus norvegicus, miEAA, SM2miR mature

microRNAs (6):
rno-miR-152-5p, rno-miR-378a-3p, rno-miR-203a-3p, rno-miR-20b-5p, rno-miR-22-5p, rno-miR-193a-3p
